# M2 macrophage, Bone

Organism: Homo sapiens
Source: CellMarker 2.0
Tissue: Bone
Condition: normal

Marker genes (5):
- CD163 (CD163 molecule): experiment (PMID 31520798)
- (CCL)-22: experiment (PMID 31520798)
- MRC1 (mannose receptor C-type 1): reported as CD206; experiment (PMID 31520798)
- IL10 (interleukin 10): reported as IL-10; experiment (PMID 31520798)
- MSR1 (macrophage scavenger receptor 1): reported as CD204; experiment (PMID 31520798)

Cell Ontology: CL:0000890
Papers: Macrophage M1/M2 polarization and rheumatoid arthritis: A systematic review. Autoimmunity reviews 2019 (PMID 31520798)
